# SKI (SKI proto-oncogene)

Organism: Homo sapiens
Source: DoRothEA, low-confidence levels D and E
Confidence scale: A (highest, curated) to E (lowest, predicted from motifs or co-expression)

Confidence D, positive mode of regulation (4):
FHL2, MDM2, PAX3, SMAD7
